Organism: Homo sapiens
Source: MSigDB 2026.2.Hs, GO biological process

Members (15):
ANTKMT, ASPSCR1, ATPSCKMT, CSKMT, EEF2KMT, EHMT1, EHMT2, KMT5A, METTL18, SETD2, SETD6, SETD7, SMYD2, VCP, VCPKMT

Gene list: GOBP_PEPTIDYL_LYSINE_METHYLATION
peptidyl-lysine methylation
Exact source: GO:0018022
